# Colon Colo-205 BTO:0000179 48h P003895-1

Organism: Homo sapiens
Source: Enrichr library ProteomicsDB 2020
Set type: proteins with high abundance in a cell line or tissue by mass spectrometry
Resource: https://www.proteomicsdb.org/

Genes (213):
ABHD4, ACP3, ACTL6A, ADAT1, AHDC1, AIFM2, AKR1B10, AKR1C2, AKR1C3, AKR1D1, AKR7A3, ALDH1A1, ALDH3A1, ALG11, ALG3, ALKBH7, AMMECR1, ANKRD22, ANKS4B, ANO1, ANXA4, ARHGAP39, ARHGEF10L, ATF7, ATP13A3,
BAIAP2, BARD1, BCAS1, BCOR, BRI3BP, BSPRY, C2orf72, CALML3, CASZ1, CBFA2T2, CCPG1, CDC42EP4, CETN3, CLEC11A, CNBP, CNNM4, COASY, COG3, COX6A1, CSTB, CTNNBIP1, CTSB, CYB5A, CYP27A1, DHRS3,
DNAJC3, DPEP1, DTX2, EPC1, EPHB2, ERCC5, EVI5, EXOC6, FAAP100, FAT1, FBXL6, FBXO11, FCER1G, FOXP4, FRK, GALNT3, GCHFR, GCLC, GDPGP1, GHITM, GLO1, GMDS, GPR180, GPX2, GTF2IRD1,
H1-5, H4C9, HDAC4, HGD, HKDC1, HMGCS2, HNF4A, HNRNPF, HSPA12A, HSPBP1, HSPH1, IGFBP4, ITGB4, ITGB8, ITPKA, KDM6A, KLK6, KPNA4, KRT19, KRT6B, KRT8, LAD1, LARP6, LATS1, LEMD3,
LGALS3BP, LIMK2, LMTK2, LPCAT1, LRRC1, LRRC58, LYST, MANSC1, MAP7, MBNL2, MED31, MELK, MLX, MPST, MPV17L2, MRPS24, MSI2, MST1R, MUC1, MUC13, MYO15B, NAV2, NCEH1, NDEL1, NDFIP2,
NDUFA1, NDUFB1, NUCB2, NUDT15, PABPC1, PAXIP1, PCK1, PDYN, PEDS1, PHF12, PHF21A, PHLDA1, PLS1, PLXNA2, POF1B, POLI, PPP1R1B, PRPF38A, PRR15L, PYGO2, QPCT, RAB20, RAD51, RDH10, REST,
RGL2, RNF220, RPL17, RPS10, RPS26, RPS8, RUNX1, S100P, SACK1F, SAPCD2, SDC1, SDCBP2, SENP6, SFR1, SFXN4, SIK2, SLC12A7, SLC1A5, SNX14, SORBS1, SPTBN1, SREBF2, STARD13, STK11, STYXL2,
TALDO1, TBX3, TECR, TFPT, TMEM41B, TMEM51, TMEM62, TNFRSF10A, TNRC18, TNRC6C, TNS4, TPCN1, TPT1, TRERF1, TSN, TSPAN8, TST, TTC21B, TTC39B, TUBG1, TUBGCP3, TUBGCP4, UCHL3, UGT1A6, UGT8,
UNG, UQCRFS1, USH1C, USP40, UTS2, VIL1, WDR45B, YBX2, YWHAZ, YY1AP1, ZBTB2, ZBTB25, ZDHHC6
